# nuclear type mitochondrial complex I deficiency 5

Organism: Homo sapiens
Source: Alliance of Genome Resources disease annotations
Evidence codes: IAGP association of genotype and phenotype; IEA electronic annotation

A nuclear type mitochondrial complex I deficiency that has material basis in homozygous or compound heterozygous mutation in the NDUFS1 gene on chromosome 2q33.3.

Associated genes (1):
- NDUFS1 (NADH:ubiquinone oxidoreductase core subunit S1): implicated via orthology, IEA based on ND-75 (Dme) | implicated, IAGP

Identifier: DOID:0112068
Synonyms: MC1DN5; NDUFS1-related condition
Parent terms: is a autosomal recessive disease; is a nuclear type mitochondrial complex I deficiency
